phospholipase C-activating G protein-coupled acetylcholine receptor signaling pathway (GO:0007207)
Mus musculus, miEAA, GO Annotations indirect mature

microRNAs (34):
- mmu-let-7b-5p
- mmu-miR-124-3p
- mmu-miR-136-5p
- mmu-miR-15a-5p
- mmu-miR-181a-5p
- mmu-miR-185-5p
- mmu-miR-190a-5p
- mmu-miR-203-3p
- mmu-miR-223-3p
- mmu-miR-24-3p
- mmu-miR-26a-5p
- mmu-miR-297a-5p
- mmu-miR-297b-5p
- mmu-miR-297c-5p
- mmu-miR-3078-5p
- mmu-miR-324-3p
- mmu-miR-3473a
- mmu-miR-425-5p
- mmu-miR-466d-5p
- mmu-miR-466f-3p
- mmu-miR-466i-5p
- mmu-miR-466k
- mmu-miR-466l-5p
- mmu-miR-467f
- mmu-miR-5125
- mmu-miR-669f-3p
- mmu-miR-692
- mmu-miR-694
- mmu-miR-742-3p
- mmu-miR-7a-1-3p
- mmu-miR-7a-2-3p
- mmu-miR-876-5p
- mmu-miR-882
- mmu-miR-9-5p
